Organism: Homo sapiens
Source: Human Phenotype Ontology gene annotations

Genes with this phenotype in their diseases (7):
- CRYGS (crystallin gamma S): cataract 20 multiple types (OMIM:116100, 4/4)
- CRYBA4 (crystallin beta A4): cataract 23 (OMIM:610425)
- LIM2 (lens intrinsic membrane protein 2): cataract 19 multiple types (OMIM:615277, 2/5)
- HSF4 (heat shock transcription factor 4): cataract 5 multiple types (OMIM:116800)
- CRYGB (crystallin gamma B): cataract 39 multiple types (OMIM:615188, 4/7)
- BFSP1 (beaded filament structural protein 1): cataract 33 (OMIM:611391)
- MIP (major intrinsic protein of lens fiber): cataract 15 multiple types (OMIM:615274, 17/18)

Phenotype: Lamellar cataract
A congenital cataract in which opacity is limited to layers of the lens external to the nucleus (i.e., the perinuclear region), i.e., between the nuclear and cortical layers of the lens.
Identifier: HP:0007971
Parent terms: is a Zonular cataract
